# up 4h cisplatin vs ctrl mESC (Mouse) [22006019]

Organism: Mus musculus
Source: Enrichr library SILAC Phosphoproteomics
Set type: proteins whose phosphorylation changes after a perturbation
Resource: http://amp.pharm.mssm.edu/lib/keacommandline.jsp

Genes (454):
1110038F14Rik, 2310022A10Rik, 4930524J08Rik, Acin1, Adam17, Adam7, AF013969, Afg2a, Akap8, Akr1a1, Ambra1, AND1, Anks3, Arhgap19, Arhgap31, Arhgap35, Arhgef1, Arhgef19, Arhgef28, Arhgef7, Armc1, Arsg, Ascc1, Atad5, Atf7ip2,
Atg16l1, Atm, Atp1a1, Atxn2l, Bard1, Baz1a, Baz1b, Bbx, BC005624, BC012278, BC031601, Bcl11a, Bcl7a, Bclaf1, Bex2, Bgn, Bnip3, Brca1, Brd10, BRRN, Bud13, Bud23, Cabin1, Cad, Cald1,
Camk2b, Caml, Camsap3, CAPD2, Capn3, Casr, CBP37, Cct3, CDC2, Cdc25a, Cdk16, Cdk17, Cdk18, Cdk2, Cep350, Cfap20dc, Champ1, Chd1, Chd6, Chd8, Chek1, Chek2, Ciz1, Ckap5, Clasrp,
Clspn, Clta, Cluh, Copb2, Coro7, Cpox, Crtc1, Ctnnal1, Ctnnd1, Ctr9, Cyfip1, Dcaf10, Dclre1a, Dcp1a, Dctpp1, Ddx56, Def8, Dennd2c, Dennd6a, Depdc1b, Dhx30, Diaph3, Dmtn, Dnajc2, Dnmt1,
Dnmt3b, Dnmt3l, Dock1, Dppa4, Dsn1, Dusp16, Dync1h1, E2f8, Eed, Eef1d, Eif2a, Eif4b, Eif4ebp1, Elac2, ELF, Elp5, Eme1, Enah, Eno1, Ensa, Epha1, Eprs1, Ercc3, Ercc5, Erdr1x,
Esam, Esrp1, Exoc1, Exoc6, Exph5, Eya3, Ezr, Fam169a, Fam199x, Fanca, Fancg, Fancm, Fasn, Fbxl19, Fcho2, Fgd1, Flna, Fmnl3, Fnip2, Foxi3, Foxk1, Foxm1, Foxn3, Gars1, Gatad2a,
Gclc, Gdi2, GEG-154, Gga2, Ggnbp2, Gm19382, Gpatch3, Gtpbp1, Gtse1, H2ax, Hadh, Hdac3, Hdgfl2, Helz, HIN6, Hivep1, Hmces, Hmga1, Hnrnpa2b1, Hp1bp3, Hspa12b, Huwe1, Hya, Igf2bp3, Ina,
Inpp5e, Rif1, Ints2, Irs2, JHDM2C, JHDM3B, Jrk, Jun, Kank2, Kat6a, Kat6b, Kat7, Katna1, Kdm2a, Kdm2b, Kdm5a, Khsrp, KIAA0170, KIAA0259, KIAA0421, KIAA0425, KIAA0461, KIAA0561, KIAA0570, KIAA0731,
KIAA0821, KIAA0845, KIAA0999, KIAA1034, KIAA1090, KIAA1113, KIAA1341, KIAA1481, KIAA1903, KIAA2010, KIAA4135, KIAA4252, Kidins220, Kif1b, Kif20b, Kpna2, KRIP1, Ldha, Ldlrap1, Lig1, Lpar2, Lpin3, Lrfn4, Lrp2, Lsp1,
Ly6c2, MACS, MAD2A, Magec2, Map1a, Map3k20, Mapk14, MAPKAPK1B, Mapre1, Marcksl1, Mark2, Mast2, Matr3, Pcm1, Mbd3, MCG114538, MCG11658, MCG126099, MCG14730, MCG1675, MCG18709, MCG19661, MCG23133, MCG4235, MCG50248,
MCG5513, Mcm2, Mcm6, Mcrs1, Mdc1, Mdm2, Med1, Med17, MFLJ00294, Mideas, Mis18a, Mki67, MKIAA1686, MKIAA4216, Atr, MNCB-0873, Mpg, Mrps28, Mtcl2, Mtss2, Mycbp2, Myl12a, Myo1c, Nav2, Nbn,
Nckap5l, Ncoa7, Nelfe, Nipbl, Nob1, Nolc1, Nova1, Nrbp1, Nrip1, Nrk, Nsmce4a, Nucleolin, Numa1, Ocln, Ogt, Osgep, P2PR, Pabir1, Pabpn1, Pafah1b2, Pak2, Palb2, Palm3, Parva, Pcbp1,
Pcnp, Pdcd5, Pds5a, Pdzd4, Pelp1, Pfkfb3, Phb1, Phf14, Pidd1, Pkp2, Pkp4, Plekha7, PLIP, Plpp3, Pnn, Pnp, Pnpla2, Polr3a, Pop1, Pop4, Pou2f1, Ppm1g, Ppp1r7, Prdm10, Prrc2c,
Prrt3, Psen2, Psma1, Psme3, Pten, Ptk2b, Ptpn14, Ptpn21, Pum3, Qrich1, Rack1, Rad50, Rad51ap1, Raf1, Ranbp2, Rangap1, RAP1, Rapgef1, Raph1, Rbl1, Rbm14, Rbm3, Rbm6, Rbm7, Rbsn,
Rbx1, Rdx, Rfc5, Ric1, Rin2, Rnf2, RP23-33L3.2-009, RP23-437L13.2-001, RP23-437L13.2-002, RP23-458A23.5-001, RP23-459P8.1-002, Rpl7l1, Rps6ka6, Rps7, Rrp7a, Rsf1, Rsl1d1, Sack1h, Saxo6, Scaf1, Scaf11, Tdh, Aig1, Sf3b2, Sfpq,
Shroom2, Slc12a4, Slc12a8, Slc2a3, Slc4a1ap, Slc5a5, Slc7a6os, Slx4, Smc1a, Snrpn, Son, Sos1, Srcap, Srrm1, Srrm2, Ssrp1, Stim2, Supt20, Supt5, Tacc2, Taf1c, Taf2, Tanc1, Taok1, Tardbp,
Tasor, Tbc1d5, Tbrg1, Tcf20, Tcof1, Tet1, Tgs1, Thumpd1, Ticrr, Tjp1, Tjp2, Tmem74, Tmsb4x, Top2b, TOP3, Lcp1, Tpi1, Trafd1, Trappc12, Trim2, Trim24, Trim35, Tuba1b, Txlnb, Ubl4a,
Ulk1, Umps, Usp37, Utp14a, Utp20, Utrn, Vars1, Vcp, Vim, Virma, Wdr18, Wdr59, Xpo1, Yap1, Ylpm1, Zbtb17, Zbtb44, Zc3h13, Zc3h18, Zc3hc1, Zfp106, Zfp212, Zfp280b, Zfp36, Zfp462,
Zfp57, Zfyve9, Zgrf1, Zmynd8

Study: PMID:22006019
